# SARS Perturbation; 134 Down Genes from GEN3VA Mouse Lung; Accession: GSE19137 Platform: GPL1261 Entry 3

Organism: Mus musculus
Source: Enrichr library COVID-19 Related Gene Sets 2021
Set type: gene sets from coronavirus studies: infection signatures, host interactors and screen hits
Resource: https://maayanlab.cloud/covid19/

Genes (132):
- ADH1C
- Ago1 (argonaute RISC catalytic subunit 1)
- Akap12 (A kinase anchor protein 12)
- Aldh1a1 (aldehyde dehydrogenase family 1, subfamily A1)
- Anxa1 (annexin A1)
- Atp1b1 (ATPase, Na+/K+ transporting, beta 1 polypeptide)
- Bnip3 (BCL2/adenovirus E1B interacting protein 3)
- Capza2 (capping actin protein of muscle Z-line subunit alpha 2)
- Ccdc57 (coiled-coil domain containing 57)
- Cckar (cholecystokinin A receptor)
- Ccni (cyclin I)
- Cdo1 (cysteine dioxygenase 1, cytosolic)
- Ces1g (carboxylesterase 1G)
- Chia1 (chitinase, acidic 1)
- Col3a1 (collagen, type III, alpha 1)
- Cox7a2l (cytochrome c oxidase subunit 7A2 like)
- Crip1 (cysteine-rich protein 1)
- Csde1 (cold shock domain containing E1, RNA binding)
- CYP2F1
- Dbp (D site albumin promoter binding protein)
- Dcn (decorin)
- Ddr2 (discoidin domain receptor family, member 2)
- Ddx3x (DEAD box helicase 3, X-linked)
- Dpt (dermatopontin)
- Dram1 (DNA-damage regulated autophagy modulator 1)
- Dstn (destrin)
- Dynlrb2 (dynein light chain roadblock-type 2)
- Eef1b2 (eukaryotic translation elongation factor 1 beta 2)
- Eif3e (eukaryotic translation initiation factor 3, subunit E)
- Eif3i (eukaryotic translation initiation factor 3, subunit I)
- Enpep (glutamyl aminopeptidase)
- Hlf (HLF transcription factor, PAR bZIP family)
- Fabp4 (fatty acid binding protein 4, adipocyte)
- Fau (FAU ubiquitin like and ribosomal protein S30 fusion)
- Fbxo16 (F-box protein 16)
- Fez2 (fasciculation and elongation protein zeta 2)
- Fhl1 (four and a half LIM domains 1)
- Fmo2 (flavin containing monooxygenase 2)
- Fndc3b (fibronectin type III domain containing 3B)
- Fstl1 (follistatin-like 1)
- Gstm1 (glutathione S-transferase, mu 1)
- Hc (hemolytic complement)
- Hp (haptoglobin)
- Hsd11b1 (hydroxysteroid 11-beta dehydrogenase 1)
- Inmt (indolethylamine N-methyltransferase)
- Itga8 (integrin alpha 8)
- Kcna7 (potassium voltage-gated channel, shaker-related subfamily, member 7)
- Lbh (limb-bud and heart)
- Lgals1 (lectin, galactose binding, soluble 1)
- Limch1 (LIM and calponin homology domains 1)
- Lrat (lecithin-retinol acyltransferase (phosphatidylcholine-retinol-O-acyltransferase))
- Lrrc58 (leucine rich repeat containing 58)
- Lyz1 (lysozyme 1)
- Mamdc2 (MAM domain containing 2)
- Mblac1 (metallo-beta-lactamase domain containing 1)
- Mgp (matrix Gla protein)
- Mgst1 (microsomal glutathione S-transferase 1)
- Myh1 (myosin, heavy polypeptide 1, skeletal muscle, adult)
- Myh10 (myosin, heavy polypeptide 10, non-muscle)
- Mylip (myosin regulatory light chain interacting protein)
- Mylk (myosin, light polypeptide kinase)
- Nab1 (Ngfi-A binding protein 1)
- Naca (nascent polypeptide-associated complex alpha polypeptide)
- Nap1l1 (nucleosome assembly protein 1-like 1)
- Ndufa6 (NADH:ubiquinone oxidoreductase subunit A6)
- Nfib (nuclear factor I/B)
- Npm1 (nucleophosmin 1)
- Nr1d2 (nuclear receptor subfamily 1, group D, member 2)
- Nrep (neuronal regeneration related protein)
- Nupr1 (nuclear protein transcription regulator 1)
- Ogn (osteoglycin)
- Pabpc1 (poly(A) binding protein, cytoplasmic 1)
- Pcolce2 (procollagen C-endopeptidase enhancer 2)
- Pde5a (phosphodiesterase 5A, cGMP-specific)
- Pdhx (pyruvate dehydrogenase complex, component X)
- Pisd (phosphatidylserine decarboxylase)
- Pon1 (paraoxonase 1)
- Ppia (peptidylprolyl isomerase A)
- Pkd2 (polycystin 2, transient receptor potential cation channel)
- Pskh1 (protein serine kinase H1)
- Ptgr1 (prostaglandin reductase 1)
- Rabl2 (RAB, member RAS oncogene family-like 2)
- Rbm3 (RNA binding motif (RNP1, RRM) protein 3)
- Rgs2 (regulator of G-protein signaling 2)
- Rnase4 (ribonuclease, RNase A family 4)
- Rpl10 (ribosomal protein L10)
- Rpl10a (ribosomal protein L10A)
- Rpl11 (ribosomal protein L11)
- Rpl19 (ribosomal protein L19)
- Rpl21 (ribosomal protein L21)
- Rpl22 (ribosomal protein L22)
- Rpl23 (ribosomal protein L23)
- Rpl3 (ribosomal protein L3)
- Rpl36al (ribosomal protein L36A-like)
- Rpl7 (ribosomal protein L7)
- Rpl7a (ribosomal protein L7A)
- Rplp0 (ribosomal protein lateral stalk subunit P0)
- Rps14 (ribosomal protein S14)
- Rps15 (ribosomal protein S15)
- Rps17 (ribosomal protein S17)
- Rps18 (ribosomal protein S18)
- Rps19 (ribosomal protein S19)
- Rps23 (ribosomal protein S23)
- Rps24 (ribosomal protein S24)
- Rps26 (ribosomal protein S26)
- Rps5 (ribosomal protein S5)
- Rps7 (ribosomal protein S7)
- Scgb1a1 (secretoglobin, family 1A, member 1)
- Scgb3a2 (secretoglobin, family 3A, member 2)
- Selenbp1 (selenium binding protein 1)
- Serpinb6a (serine (or cysteine) peptidase inhibitor, clade B, member 6a)
- Sftpd (surfactant associated protein D)
- Sh3bgrl (SH3-binding domain glutamic acid-rich protein like)
- Sh3pxd2a (SH3 and PX domains 2A)
- Slc34a2 (solute carrier family 34 (sodium phosphate), member 2)
- Specc1l (sperm antigen with calponin homology and coiled-coil domains 1-like)
- Stk38 (serine/threonine kinase 38)
- Tagln (transgelin)
- Tcf4 (transcription factor 4)
- Tcp11 (t-complex protein 11)
- Tjp1 (tight junction protein 1)
- Tmem260 (transmembrane protein 260)
- Tmt1a (thiol methyltransferase 1A1)
- Tns3 (tensin 3)
- Tpt1 (tumor protein, translationally-controlled 1)
- Uqcrc2 (ubiquinol cytochrome c reductase core protein 2)
- UQCRHL
- Vdac3 (voltage-dependent anion channel 3)
- Vegfa (vascular endothelial growth factor A)
- Wfdc2 (WAP four-disulfide core domain 2)
- Wnk1 (WNK lysine deficient protein kinase 1)
- ZNF780A

Study: GSE19137
